# signaling receptor complex adaptor activity

Organism: Bos taurus
Source: Gene Ontology annotations
Aspect: molecular function
Evidence codes: IBA biological aspect of ancestor; IEA electronic annotation

The binding activity of a molecule that provides a physical support for the assembly of a multiprotein receptor signaling complex.

Genes annotated directly (1):
- SPATA2 (spermatogenesis associated 2): enables, IBA; IEA

Genes annotated directly: enables, IEA (8):
CDH5 CRK GRB10 IRS1 LRRK2 MAGI2 NUP62 SH2B3

Genes annotated directly: enables, IBA (6):
SPAG9, CD19, LAT, GNB2, GNB1, GNB3

Further genes annotated to more specific terms (9):
- DOK2 (docking protein 2)
- FRS2 (fibroblast growth factor receptor substrate 2)
- GAB2 (GRB2 associated binding protein 2)
- GRB2 (growth factor receptor bound protein 2)
- IRS2 (insulin receptor substrate 2)
- PIK3R1 (phosphoinositide-3-kinase regulatory subunit 1)
- SH2B2 (SH2B adaptor protein 2)
- SHANK1 (SH3 and multiple ankyrin repeat domains 1)
- TRADD (TNFRSF1A associated via death domain)

Identifier: GO:0030159
Synonyms: receptor signaling complex adaptor activity; receptor signaling complex scaffold activity; receptor signaling complex scaffold protein activity; receptor signalling complex adaptor activity; receptor signalling complex scaffold activity
Parent terms: is a signaling adaptor activity
Child terms with annotated genes: transmembrane receptor protein tyrosine kinase adaptor activity (9); synaptic receptor adaptor activity (1)
